microRNA set: ZNF624
Species: Homo sapiens
Database: miEAA, NPInter mature

microRNAs (11):
hsa-miR-132-3p, hsa-miR-10b-3p, hsa-miR-586, hsa-miR-495-3p, hsa-miR-548t-5p, hsa-miR-548g-3p, hsa-miR-33b-3p, hsa-miR-4307, hsa-miR-491-3p, hsa-miR-33a-3p, hsa-miR-3065-3p
